Organism: Xenopus tropicalis
Source: Gene Ontology annotations
Aspect: biological process
Evidence codes: IBA biological aspect of ancestor

Genes annotated directly (2):
- slc35d1 (solute carrier family 35 member D1): involved in, IBA
- slc35d2 (solute carrier family 35 (UDP-GlcNAc/UDP-glucose transporter), member D2): involved in, IBA

Further genes annotated to more specific terms (9):
slc35a2, slc35a1, slc35a3.2, slc35a4, slc35a5, slc35c1, slc35a3, slc35b4, slc35b1

GO term: nucleotide-sugar transmembrane transport
The directed movement of nucleotide-sugars into, out of or within a cell, or between cells, by means of some agent such as a transporter or pore. Nucleotide-sugars are any nucleotide in which the distal phosphoric residue of a nucleoside 5'-diphosphate is in glycosidic linkage with a monosaccharide or monosaccharide derivative.
Identifier: GO:0015780
Parent terms: is a organophosphate ester transport; is a nucleobase-containing compound transport; is a transmembrane transport; is a carbohydrate derivative transport
Child terms with annotated genes: purine nucleotide-sugar transmembrane transport (1); pyrimidine nucleotide-sugar transmembrane transport (8)
